DSIF complex
Aspergillus nidulans FGSC A4, Gene Ontology annotations

A heterodimeric protein complex formed of Spt4 and Spt5 proteins which is expressed in eukaryotes from yeast to man. DSIF is an inhibitory elongation factor that promotes RNA polymerase II transcriptional pausing, but can also stimulate transcriptional elongation under certain conditions, and may play a role in RNA processing via its physical association with mRNA capping enzymes.

Identifier: GO:0032044
Synonyms: 5,6-Dichloro-1-beta-D-ribofuranosylbenzimidazole sensitivity inducing factor complex; DRB sensitivity inducing factor complex; Spt4-Spt5 complex; Spt5-Spt4 complex
Parent terms: is a transcription elongation factor complex
Aspect: cellular component
Evidence codes: IBA biological aspect of ancestor; IEA electronic annotation

Genes annotated directly (2):
- spt4 (transcription elongation factor SPT4): part of, IBA; IEA
- spt5 (transcription elongation factor spt5): part of, IBA
